Neoplasm of the large intestine
Homo sapiens, Human Phenotype Ontology gene annotations

The presence of a neoplasm of the large intestine.

Identifier: HP:0100834
Synonyms: Large intestine tumor; Large intestine tumour
Parent terms: is a Abnormal large intestine morphology; is a Neoplasm of the gastrointestinal tract
Child terms with annotated genes: Hereditary nonpolyposis colorectal carcinoma (35); Anal canal neoplasm (1); Adenocarcinoma of the large intestine (40); Neoplasm of the colon (103); Neoplasm of the rectum (42)

Genes with this phenotype in their diseases (1):
- RNF43 (ring finger protein 43): Serrated polyposis syndrome (ORPHA:157798, occasional)

Further genes annotated to more specific terms (112):
KRAS, MST1, RPS26, DLC1, EP300, ENG, BRCA2, POLD1, AXIN2, BRAF, PIK3CA, PTPRJ, RPL18, SDHC, MBD4, FGFR3, BMPR1A, AKT1, RPS15A, C1S, FLCN, MCC, PMS2, TRIP13, MINPP1,
EPCAM, RPL26, NTHL1, PDE11A, CDKN2A, KIT, TSR2, RPS17, RAD54B, SMAD7, CCND1, RPL9, TLR2, DOCK8, DCC, AAGAB, MSH3, RPL27, CEP57, AURKA, RPS29, SRC, GPR35, PTPN12, PMS1,
RPL5, RPL35, PRKAR1A, TGFBR2, MLH3, MUTYH, ADA2, STK11, CTNNB1, MAD1L1, PALB2, MSH6, NF1, RPL31, RPL8, SMAD4, BAX, PLA2G2A, MLH1, BUB3, BRCA1, RPS19, RPL11, SDHB, BUB1,
BUB1B, RPS20, RPS7, HEATR3, PDGFRL, KEAP1, SDHA, NRAS, ALK, APC, RPL35A, SEMA4D, RPS27, MSH2, COL14A1, RABL3, RPS28, TP53, ATM, PTEN, FOXE1, PDGFRA, MDM2, HABP2, DICER1,
POLE, GREM1, PALLD, CHEK2, TCF4, NPAT, GATA1, RPS10, RPL15, RPS24, SEMA4A, BLM
